cerebrospinal fluid circulation
Xenopus tropicalis, Gene Ontology annotations

The neurological system process driven by motile cilia on ependymal cells of the brain by which cerebrospinal fluid circulates from the sites of secretion to the sites of absorption. In ventricular cavities, the flow is unidirectional and rostrocaudal, in subarachnoid spaces, the flow is multi-directional.

Identifier: GO:0090660
Synonyms: cerebrospinal fluid flow; CSF circulation; CSF flow
Parent terms: is a epithelial cilium movement involved in extracellular fluid movement; is a nervous system process
Aspect: biological process
Evidence codes: ISS sequence or structural similarity

Genes annotated directly (1):
- dnaaf11 (dynein axonemal assembly factor 11): acts upstream of or within, ISS
